GO term: organelle localization by membrane tethering
Species: Canis lupus familiaris
Database: Gene Ontology annotations
Description: The process by which an organelle membrane interacts with another membrane via molecular tethers that physically bridge the two membranes and attach them to each other.
Identifier: GO:0140056
Parent terms: is a membrane docking; is a organelle localization
Child terms with annotated genes: autophagosome membrane docking (5)
Aspect: biological process
Evidence codes: IEA electronic annotation

Genes annotated directly (1):
- PDZD8 (PDZ domain containing 8): involved in, IEA

Further genes annotated to more specific terms (5):
ATG14, STX17, ATP2A2, SNAP29, VMP1
